CIAO3 (Homo sapiens): relations recorded in curated interaction databases

CIAO3 interacts with APEX1 (BioGRID) [PMID 28986522]; APP (BioGRID) [PMID 21832049]; ARNT (IntAct/BioGRID) [PMID 28514442, 33961781]; BRIP1 (BioGRID) [PMID 23585563]; CCNO (BioGRID) [PMID 33961781]; CD2AP (BioGRID) [PMID 35831314]; CIAO1 (IntAct/BioGRID) [PMID 22678361, 23585563, 23891004, 32222833, 37689310]; CIAO2A (IntAct/BioGRID) [PMID 23891004, 32222833, 33961781]; CIAO2B (IntAct/BioGRID) [PMID 23585563, 23891004]; DCAF16 (BioGRID) [PMID 33961781]; DDX6 (BioGRID) [PMID 35831314]; DSCR9 (IntAct) [PMID 35914814]; DTX3 (IntAct/BioGRID) [PMID 26186194, 28514442, 33961781]; GSTM3 (BioGRID) [PMID 35831314]; INPPL1 (IntAct/BioGRID) [PMID 28514442, 33961781]; MMS19 (IntAct/BioGRID) [PMID 22678361, 22678362, 23585563]; MOV10 (BioGRID) [PMID 22658674]; MYH9 (IntAct/BioGRID) [PMID 26496610]; NAA10 (BioGRID) [PMID 33961781]; NAA11 (BioGRID) [PMID 33961781]; NUBP2 (BioGRID) [PMID 33961781]; OGT (BioGRID) [PMID 35831314]; PRKN (BioGRID) [PMID 35256949]; RGS20 (IntAct/BioGRID) [PMID 28514442]; STAT1 (BioGRID) [PMID 35831314].
CIAO3 interacts with TP53 (BioGRID) [PMID 32807901]; TRIM67 (BioGRID) [PMID 36215168]; WDFY1 (IntAct/BioGRID) [PMID 28514442, 33961781]; ZBTB39 (IntAct/BioGRID) [PMID 28514442, 33961781].
CIAO3 is affected by tetra-mu3-sulfido-tetrairon (IntAct) [PMID 14681455, 23585563, 32222833, 34829609].
CIAO3 is in a complex with CIAO1 (IntAct/CORUM) [PMID 14681455, 22678361, 23585563, 32222833, 34829609]; CIAO2A (IntAct) [PMID 14681455, 32222833]; CIAO2B (IntAct/CORUM) [PMID 14681455, 22678361, 23585563, 34829609]; MMS19 (IntAct/CORUM) [PMID 14681455, 22678361, 23585563, 34829609].